GO term: phosphatidylinositol-4,5-bisphosphate binding
Species: Danio rerio
Database: Gene Ontology annotations
Description: Binding to phosphatidylinositol-4,5-bisphosphate, a derivative of phosphatidylinositol in which the inositol ring is phosphorylated at the 4' and 5' positions.
Identifier: GO:0005546
Synonyms: 1-phosphatidyl-1D-myo-inositol 4,5-bisphosphate binding; phosphatidylinositol 4,5-bisphosphate binding; PtdIns(4,5)P2 binding
Parent terms: is a phosphatidylinositol phosphate binding; is a phosphatidylinositol bisphosphate binding
Aspect: molecular function
Evidence codes: IBA biological aspect of ancestor; IDA direct assay; IEA electronic annotation; ISS sequence or structural similarity

Genes annotated directly (2):
- exoc7 (exocyst complex component 7): enables, IEA
- sdc4 (syndecan 4): enables, IDA PMID:18753130

Genes annotated directly: enables, IBA (11):
- exoc1 (exocyst complex component 1)
- flii (FLII actin remodeling protein)
- gramd2aa (GRAM domain containing 2Aa)
- gsna (gelsolin a)
- mapkap1 (MAPK associated protein 1)
- picalmb (phosphatidylinositol binding clathrin assembly protein b)
- scin (scinderin)
- scinlb (scinderin like b)
- sestd1 (SEC14 and spectrin domains 1)
- si:ch211-176g13.8 (si:ch211-176g13.8)
- vill (villin-like)

Genes annotated directly: enables, ISS (5):
- amer1 (APC membrane recruitment protein 1)
- amer2 (APC membrane recruitment protein 2)
- fcho2 (FCH and mu domain containing endocytic adaptor 2)
- phlda3 (pleckstrin homology-like domain, family A, member 3)
- rag2 (recombination activating gene 2)
